Compounds and their targets, Probes & Drugs
Organism: Homo sapiens

PD090992: MTNR1A (cellular pActivity 5.42); MTNR1B (cellular pActivity 7.36)
[125I]DIV880: MTNR1A (cellular pActivity 5.75); MTNR1B (partial agonist; biochemical pActivity 10.26; cellular pActivity 8.85)
PD090998: MTNR1A (cellular pActivity 5.82); MTNR1B (cellular pActivity 7.32)
PD186806: MTNR1A (cellular pActivity 5.89); MTNR1B (cellular pActivity 7.58)
UCM 765: MTNR1A (cellular pActivity 6.11); MTNR1B (agonist; biochemical pActivity 10.2; cellular pActivity 7.56)
PD186817: MTNR1A (cellular pActivity 6.4); MTNR1B (cellular pActivity 8.67)
PD186809: MTNR1A (cellular pActivity 6.42); MTNR1B (cellular pActivity 7.33)
PD091004: MTNR1A (cellular pActivity 6.53); MTNR1B (cellular pActivity 7.64)
(hydroxymethylphenyl)agomelatine: MTNR1A (cellular pActivity 6.56); MTNR1B (antagonist; biochemical pActivity 9.4; cellular pActivity 9.28)
PD186816: MTNR1A (cellular pActivity 6.59); MTNR1B (cellular pActivity 7.9)
PD090996: MTNR1A (cellular pActivity 6.69); MTNR1B (cellular pActivity 9.02)
PD186808: MTNR1A (cellular pActivity 6.74); MTNR1B (cellular pActivity 8.8)
CHEMBL491604: MTNR1A (cellular pActivity 6.86); MTNR1B (cellular pActivity 9.14)
PD090988: MTNR1A (cellular pActivity 6.9); MTNR1B (cellular pActivity 9.15)
PD091002: MTNR1A (cellular pActivity 6.9); MTNR1B (cellular pActivity 9.22)
PD090980: MTNR1A (cellular pActivity 6.91); MTNR1B (cellular pActivity 8.08)
CHEMBL2326199: MTNR1A (cellular pActivity 6.92); MTNR1B (cellular pActivity 9.54)
PD049662: MTNR1A (cellular pActivity 6.97); MTNR1B (antagonist; biochemical pActivity 8.9; cellular pActivity 8.94)
PD186814: MTNR1A (cellular pActivity 7.07); MTNR1B (cellular pActivity 8.15)
PD090984: MTNR1A (cellular pActivity 7.08); MTNR1B (cellular pActivity 9.3)
PD091000: MTNR1A (cellular pActivity 7.22); MTNR1B (cellular pActivity 9.39)
PD241901: MTNR1A (cellular pActivity 7.26)
PD243127: MTNR1A (cellular pActivity 7.26); MTNR1B (cellular pActivity 7.4)
PD091008: MTNR1A (cellular pActivity 7.28); MTNR1B (cellular pActivity 9.02)
PD090990: MTNR1A (cellular pActivity 7.29); MTNR1B (cellular pActivity 9.12)
PD090982: MTNR1A (cellular pActivity 7.3); MTNR1B (cellular pActivity 8.93)
PD186812: MTNR1A (cellular pActivity 7.6); MTNR1B (cellular pActivity 9.13)
PD090994: MTNR1A (cellular pActivity 7.61); MTNR1B (cellular pActivity 9.19)
N-(3-(3-methoxyphenyl)propyl)acetamide: MTNR1A (cellular pActivity 7.63); MTNR1B (cellular pActivity 9.12)
PD081648: MTNR1A (cellular pActivity 7.97); MTNR1B (cellular pActivity 9.07)
PD241854: MTNR1A (cellular pActivity 8.02); MTNR1B (cellular pActivity 7.46)
PD080797: MTNR1A (cellular pActivity 8.07); MTNR1B (cellular pActivity 9.13)
(R)-RAMELTEON: MTNR1A (cellular pActivity 8.14); MTNR1B (cellular pActivity 8.14)
CIFEA: MTNR1A (cellular pActivity 8.2); MTNR1B (agonist; biochemical pActivity 10.9; cellular pActivity 9.9)
PD084077: MTNR1A (cellular pActivity 8.26); MTNR1B (cellular pActivity 9.39)
Beta-methylmelatonin: MTNR1A (cellular pActivity 8.78); MTNR1B (cellular pActivity 8.53)
ICX5600003: MTNR1A (cellular pActivity 8.89)
UCSF3384: MTNR1A (inverse agonist; biochemical pActivity 7.9); MTNR1B (inverse agonist; biochemical pActivity 6.2)
GR 128107: MTNR1A (partial agonist; biochemical pActivity 6.9; cellular pActivity 7.04); MTNR1B (partial agonist; biochemical pActivity 8.85; cellular pActivity 9.1)
S24014: MTNR1A (partial agonist; biochemical pActivity 7.5; cellular pActivity 7.43); MTNR1B (partial agonist; biochemical pActivity 9.6; cellular pActivity 9.48)
